KMS-28BM
Homo sapiens, Harmonizome dataset Klijn et al., Nat. Biotechnol., 2015 Cell Line Gene Expression Profiles

cell line derived from haematopoietic_and_lymphoid_tissue (Cancer Cell Line Encyclopedia)

Set type: cell line
Association: gene-cell line associations by differential expression of gene across cell lines
Measurement: gene expression by RNA-seq

High expression (1635):
SEL1L, USP2, HYCC1, NOMO2, GHDC, SCARNA22, DDOST, ATP6V1C2, TMEM168, PDIA6, C3orf52, TLCD5, N4BP2, TTN, TMC6, SMG1P5, CDK14, PHIP, SEC24A, ATOSA, CHAC2, AGA, MIR4691, DENND1B, UBIAD1,
CUL1, TUT7, LRTM3, GANC, STK17B, MTRNR2L2, C2orf92, ANKRD26, EDEM3, TXNDC11, SF3B2, CSPP1, TMC8, DEPTOR, TNFAIP8, MEI1, ALDH1L2, EIF2AK3, NCOA2, MACROD2, FGFR3, TOR2A, SLC38A5, MTDH, SLC25A42,
DNAJC3, MANEA, PTP4A3, PDIA5, SRPRB, ACBD3, SNX22, TTN-AS1, MIR25, NADK2, MT-TL1, ARPC5L, POLR1HASP, ATP13A1, DMTF1, CRYBG3, ARHGAP30, PDIA3P1, MT-TM, SRPK2, NSD2, TMEM161A, HSPA4L, DNAJC13, LOC344967,
HAGH, DNAJB11, HSD17B12, MAN2A1, TXNDC5, KRTCAP2, STIM1, ZNF37BP, PPIB, ZNF75A, NPIPA3, RAB36, RNASEH2C, IL6R, FLJ38717, LOC100289561, ZCCHC8, MIR4687, CCDC39, RNF103, SCARB2, CEP350, MYDGF, LOC153684, ZNF398,
KLF13, OGT, AGAP6, LMAN2, TTC17, POGLUT1, SIL1, FKBP11, ZNRF2P2, LOC646762, RORA, SNORD87, HMGN3, SEC63, SFXN4, ATF6, HYOU1, NPIPA5, LOC100506458, ITM2C, MIR4517, NLRP9, MBNL1, KIF24, CATSPERE,
HADH, LOC100505951, ALG1L2, CD320, NOL8, BMP6, CASP3, SRM, PDIA4, PHC3, MGAT2, SSR1, RNPC3, PMS2P3, HAX1, ERP29, SPATA31H1, INHBE, ADCK1, SYVN1, SPCS2, DPY19L2P3, SDF4, TMEM209, KIF21B,
TRAM1, HAPSTR1, RNF19A, KCNQ1OT1, INPP4A, NSUN5P1, B4GALT3, MTND2P28, MT-TI, IFI27L1, CTSO, TMED10, PRDM1, RECK, ZNF786, ANP32A-IT1, MSANTD4, TMEM175, RPN2, ADA, CYP20A1, CEP104, SPCS2P4, OSTC, CTHRC1,
ZNF767P, MT-TQ, CANX, AGK, HSPA5, ERLEC1, PIGM, ABHD3, OTUD6B, KIAA1217, AMPD1, SLC10A7, SCARNA27, FAM193B, RPN1, NPIPA2, SUB1, RAPGEF6, TUBGCP5, LIG3, USO1, TMEM44-AS1, DOP1A, SLC25A4, MLLT3,
CPEB2, LOC100506282, LOC100630923, HMGN3-AS1, CREB3L2, MYBPC2, BLOC1S5-TXNDC5, YIF1A, TRIM52, NPIPA1, PAQR6, TTC14, PKD1P1, KMT2C, DNAJB9, RAB30, EMC7, DNAAF4-CCPG1, AVEN, TMED3, MDP1, HSPA13, TOMM40L, ZBED3-AS1, PPOX,
HHAT, MFAP3L, GSAP, HOMER3, ERVK13-1, MIR93, SND1, HSPBAP1, GAB1, ADD3, GPHRA, CLGN, PUS7L, THTPA, CCPG1, PAXIP1, TMED10P1, CWF19L2, SHCBP1, LOC100129104, ME2, NAAA, ATP8B2, HERPUD1, SSR2,
DERL3, SCARNA15, PLAGL2, ALG8, ALG3, TAF4B, PRKRIP1, TOP1P1, MT-TD, LOC100129216, MT-TS1, FOXO3, RBM12B-AS1, LDAH, PHYKPL, INSR, LNPEP, CRNDE, LOC100287497, SRD5A3, SLC25A45, PRDX4, SNORD1C, MIA2, SNORD97,
SNORD98, PDP2, LOC100129917, NR3C2, PANK4, NIPAL2, ABHD14A, ZBTB38, FOXN3-AS1, RWDD2A, UBE2J1, SH2D3C, PM20D2, FAM86HP, LINC01004, HEMK2, KANSL1L, LRRC37A4P, RAD51-AS1, SECISBP2, CAMKK2, ELAC1, TXNDC15, LIME1, TP53INP1,
EHBP1L1, UBN2, BMP8B, ALG2, ABHD4, STT3A, MTOR, SLC35E2A, LCT, AMY2B, LOC100506276, SREK1, C6orf163, STAG3L2, SNORA55, ZNG1A, FNIP2, JTB, BET1, PI4K2B, CHST12, LOC100130428, ZNRD2-DT, HM13, TIGD2,
SLC35B1, ZNF252P-AS1, TMOD4, LMBRD2, LMAN1, ACCS, BARD1, BOD1L1, INTS12, TAPT1-AS1, ABCB8, FKBP2, RSBN1L, ELOVL6, GCNT7, NNT, ERN1, MED9, NHEJ1, MSTO2P, PSAT1, USP7, UFSP2, GUSB, LOC728743,
INSIG1, LOC100288069, UGGT2, LYSMD3, DMXL1, ANKRD36, AGAP5, SAP30L-AS1, NR1I3, SLC9B1, LARP1, PLEKHH3, LOC391322, ASB16-AS1, TRAF6, CDK11A, ULK4, MIR106B, VN1R1, PPP1R3E, MIR1254-1, SNORA26, SENP6, KMT2E, SEMA4D,
IL27RA, TMEM161B, FIBP, UFL1, OCIAD1, PDIA3, UHRF2, ARAF, MYH11, FMNL1, VPS13B, PET100, TMED9, NADK, TMEM129, BCOR, ZNG1B, MYCBP2, ANKRD19P, PLXNC1, BMS1P4, ARSG, SNORD95, ITFG1, CNOT6L,
IFNAR1, SCARNA16, SLC30A5, SPCS3, CISD2, SOS1-IT1, CADPS2, LARP1B, SPATS2, LOC100653247, IGF2BP3, ANKRD36B, PGBD4, SNORD18C, TMCO4, PUM2, HLA-J, PCF11, ERP44, LINC01126, PRCP, TMEM74B, CFAP70, GARIN1A, LTN1,
ARMC2, ATM, FBXL4, LCMT2, LOC653712, MANF, BRAF, ASB16, GIGYF1, CLN6, LINC01000, TREX2, SAMD9, SLC43A1, IRAK1BP1, ALG9, FBXO33, CTAGE7P, LINC01347, INE1, BMF, BACH2, CNNM2, KCNH4, VCPKMT,
REXO2, DCAF8, LDHAL6A, TEC, LOC100133331, ZNF791, BMAL1, KCNMB3, SCAMP3, LOC100505870, DNAJC3-DT, SETD1B, KLHL20, LOC648987, SNORD14A, CHIC1, AFMID, ZNF275, SETX, TENT5C, ZNF41, REST, TMEM253, CSTF2T, UBXN2B,
TPP2, GPT, LOC100288846, LOC100507258, RAD9A, LOC100507656, NAGPA-AS1, SDHAP3, DUSP22, VPS35L, RIOX2, BST2, SNX18, C11orf71, ZSCAN12, PRR29, TSPAN7, FNDC3A, ANAPC5, CCT6B, NPAT, MSTO1, TIGD7, TTC16, MTMR10,
ADPGK, XRRA1, RNF214, IQCB1, MIR635, TNRC6C, FAM47E-STBD1, STBD1, FBXL8, RICTOR, SCOC-AS1, EML2-AS1, KLF12, TMEM101, AGBL3, SLC38A1, SNORA13, ZNF407, PTDSS1, CES3, DPAGT1, MIR3176, UBA5, TPD52, PWWP2A,
EAF2, RPS15AP10, LINC01061, SLC4A5, ZNF587B, TMEM260, FAM89B, SESN1, TIFA, LRRC24, PAXIP1-AS2, LRRC14, MINPP1, CARF, KLF2, DBF4, HECTD4, SCD, ZNF33A, SLC35E2B, THAP5, LCORL, UFC1, ATG16L2, ERAP1,
FAM185A, TTC3P1, TNFRSF18, SNORD56, USF1, UBAP2L, PBXIP1, HMGN5, ZNF624, LOC100133315, PTK2B, ELF2, SEC24D, TSEN15, NAGPA, JADE1, HELQ, RNF125, ST7-AS2, CATSPER2, UQCRB, OXR1, ATAD1, ADCK5, MACIR,
DDHD1, MIR186, LOC100288778, BDP1, GOLGA6L5P, DCLRE1A, LOC100507283, UNC13B, MDFIC, FLT3LG, KIAA1328, AHSA2P, KLHDC4, SEC11C, MIRLET7D, KHDC4, LOC100506302, PIK3C2A, TMEM208, HP1BP3, TOR3A, NOP14, STING1, LOC100129148, RBM12B,
ZNF22, CFAP97, FAN1, CCAR1, MIR555, AASDHPPT, SLC33A1, PYCR2, TXNDC16, SLC60A2, SEC31B, REEP1, ZNF75D, TMEM214, ASB3, AKAP9, SYNGR2, GPR75-ASB3, RAB30-DT, SLC6A9, LOC100288162, NFX1, EPRS1, PLPP6, GOLM2,
TLR9, HSD17B8, TIMM23B, SH2B2, THAP9, FMO4, LOC389765, POP5, SELPLG, LOC730101, PHF19, KAT2A, SEC61A1, ZNF485, IFNAR2, LRPAP1, USP13, USP46-DT, ACTL10, FNBP4, HINFP, MTRNR2L1, SLC9B2, SLC2A11, SPCS1,
C21orf91-OT1, ZNF425, LRRCC1, TTC13, WAPL, TMEM268, VPS13A, TPCN2, MIR4741, NCSTN, RASA2, MFSD8, PNISR, CTC1, PNRC1, MT-TS2, FHL1, MST1P2, KANSL1, PPP3CC, NEB, SNORD14B, GPAA1, MIR4800, LYRM4,
PCK2, AFF1, PELI1, TOMM70, KAT6B, CENPC, DAD1, TES, TSC22D3, MSL2, TMCO1, ROCK1P1, DPY19L3, POLA2, TMEM70, LOC100289230, CASD1, MALAT1, SETD7, ST6GALNAC4, TEX14, ACSBG2, LOC148413, PTER, GEN1,
MCEE, STX18-AS1, CNTLN, CCDC88A, MIR4453HG, ZBED3, CAND2, SLC37A4, SRPK3, DDRGK1, UTP3, RASA4CP, TARBP1, TEX22, FLJ41757, CASP10, PHF20L1, DUSP12, ARNT, ACAD8, ARHGEF2, CEP68, SNORD31, ZNF33B, WDR45,
GNG7, MT-TL2, ZNF19, ADAM22, PPA2, GTF2A1, NEU3, FAM114A2, PTPRCAP, JRK, ANKDD1A, MIR4461, CUL5, ZDBF2, RYR3, GOPC, CLUHP3, ACBD7, SIAE, PRKD2, FOXN3, RPL22, ST7-AS1, LINC01089, ANXA2R,
SLC39A9, PIM2, WDR7, METTL4, NPHP4, NEU1, KHDRBS3, SNORA17A, SNORD110, ZNF217, PRKD3, ZNF658, LOC100505716, FDXACB1, SLC26A5, STAG1, KNL1, LOC100510710, RBBP6, GLIDR, CARMIL2, MAP4K1, SMARCAD1, RASA4, SLC33A2,
NNT-AS1, GLG1, RFC1, C21orf91, APTR, CEP128, GCNA, SNORD20, UBR5, EDRF1, CEP162, RSPO1, NOMO1, GSTCD, RASA4B, SMG5, FBH1, TAS1R3, ZBTB11, ST7-OT3, GABPB2, SLTM, PDPK1, VCPIP1, CCNT1,
LYSMD4, MUL1, MIR4292, C1orf53, ZNF675, ALG10, LOC100506127, ARID5A, NSMCE4A, EIF4G3, PALM2AKAP2, IER3IP1, QPCTL, RNF157-AS1, SMC6, RUFY3, CYP3A7, CAMK1D, SNORD27, FBXL19-AS1, WASH3P, LSM8, DNAJC1, PLAG1, LINC00921,
TASOR2, BCDIN3D-AS1, NOS1AP, ZBED5, CDK2AP2, LOC399815, ALDH16A1, MTHFD2, C2orf42, LHX4-AS1, ZNF641, KMT5B, DRC2, PBLD, SNORD5, TMED5, QSOX2, ARHGAP11B, ZNF862, RPL23AP64, GOLGA8A, LOC441124, CLPTM1L, GOLGA8B, SS18,
MT-TA, LOC100270804, ZBTB26, LOC100147773, MOGS, SNORD88C, CASP8, ZNF212, ATF5, ANKZF1, PNP, INTS3, HERC2P2, HSF4, NAGLU, JMY, PCSK7, CCDC186, DENND2C, MIR600HG, DNAJC2, CHUK, ZAN, STX17, GUSBP2,
FAM241A, VPS13A-AS1, LOC286190, LINC00342, MPHOSPH10, DDX10, MPV17L2, MIR17HG, ANKRD46, SNORA71E, SNORD16, RBL2, EFNA4, MUS81, CDYL, SEC61B, ZNF718, SNORD63, ADPGK-AS1, SLC38A10, ACAT1, ING3, FBXO38, ATR, WEE2-AS1,
SOS1, GSPT2, SON, ZNF800, ZNF17, ZNF814, MIR1291, TMEM38A, NFIL3, NDUFB1, ITGB7, NIPSNAP3B, IDE, DTX2P1-UPK3BP1-PMS2P11, IL10RB-DT, FARS2, TMEM39A, ASNS, CYP2U1, BRPF3, ADM, ANAPC4, USP28, FCHSD2, LIN54,
SIK3, RBBP8, TRDMT1, TMEM184C, CBS, BORCS7, DNAJC9-AS1, ZNF181, CGRRF1, LOC100506746, MT-TV, PRADC1, C1QTNF3, EZH1, GATAD2B, GBA1LP, LINC01023, MRPS5, HYLS1, SLC10A5, MIR3934, THAP6, SESN2, EMC2, FANCF,
LOC202181, LOC100128164, XRCC2, GON4L, PTPRG, ZNF18, SIDT1, EPC1, LMF1, SLC39A3, MT-TT, PRPF18, ARID5B, EMP3, LOC100335030, LINC00652, ABHD18, ACBD4, RIC1, SH3BP2, LOC100507131, POLL, SLC1A4, CLK2, CCDC14,
PIAS2, LOC100507670, FGF7P3, LOC100506551, C2CD2L, PRDM2, UBE4B, PCBD2, TYW1, ALG5, CAMK2D, C11orf24, APLF, YY1AP1, CDR2, EXOC8, MIR4751, KIF27, ST7, TTLL7, C1orf174, CHML, SREBF1, UBE4A, SPATA24,
GPATCH4, H3-3A, MKI67, H2AC11, LACTB2, CALCOCO1, ZNF296, MIR600, PTGR3, BCO2, P4HB, SNX25, RNF157, LINC01176, METTL2B, MBD1, CCDC87, SUZ12P1, PGGHG, CPSF4, LOC100507306, RER1, DNASE2, GLI4, THAP12,
GNAS, NEMP1, LOC100287049, ZNF397, PTEN, ZDHHC24, RBM26, GLT8D1, SSR4, HDAC5, VPS11, NANP, NOM1, MTHFD2L, SNORA2C, FBXL6, SRRM2-AS1, TMEM258, LIG4, SCFD2, CCDC88C, ANKRD13D, LOC100506469, USP21, ANKHD1,
SNORD45A, TEPSIN, ZCCHC7, TAF3, PGM3, MATN1-AS1, PITPNC1, ZBTB11-AS1, INTS11, LOC100506486, ZGRF1, DERL1, KPTN, MIR3916, CROCCP2, PMS2P2, EML6, NBPF15, HLA-H, ALS2, UVRAG, SRP19, USP2-AS1, CDNF, SDAD1,
RCC2, RNF38, HCG27, COPE, BCL2, GPT2, LPCAT4, FAM133B, ZNF623, VPS13D, CD59, INTS6L, ALG1, GMPPA, TRMT10B, LOC554249, FUT1, ORAI2, ABCA7, NSUN5P2, VMAC, CLDN15, CERT1, GCSAM, BTG2,
SMCO4, FANCM, VKORC1, HCG18, SCAPER, RDH14, MEF2B, MT-TN, TMX4, TCIRG1, MIR590, DET1, SDHAP1, SURF1, TYW1B, LOC100506114, SLC25A25-AS1, DDIT4, PUS7, MT-TF, FAM24B-CUZD1, CNOT4, STK4, TARDBP, STRBP,
IRF2, AP3M1, ZNF37A, GAPDHS, KRIT1, CASP2, GPATCH11, TBL2, CLK1, ACSM3, MMACHC, TSPAN33, ZKSCAN8, LUC7L2, CYP2R1, MXD4, PABPC4, SLC39A8, ZNF263, RFX5, MIR671, ZNF252P, SNORA40, MESD, ELMOD2,
RAB28, LOC100506870, TECR, UBE3D, ZDHHC16, PVRIG, ANKRD37, IL4I1, MSL1, HOMER2, RCOR3, EBLN3P, TCF3, PYCR1, WNT10B, ANKHD1-EIF4EBP3, NDUFAF4, NOPCHAP1, CLK4, PRMT9, MTERF1, ZNF638, ATP9B, SDHC, SNTB1,
NME9, SELENOS, POLI, TSSK4, LOC100131691, SEC62, FLJ32255, CNPY3, CYP51A1, ANGEL1, SMCHD1, GGH, LOC440300, SNORD49A, CDK5RAP3, H2BC20P, PAPOLG, C1orf220, TIMM8B, SPRY1, ANP32B, MASP2, WDPCP, ZNF782, SUZ12,
TMX2, LOC100652768, IKZF5, SDF2, TRIM72, HAUS3, PABPC3, RRS1, RNF34, MLH3, DCAF16, EZH2, GBA1, DNPH1, SIX4, CDK11B, MBD4, LOC100505620, VPS51, SLC12A2-DT, NSMCE3, RRAGD, FXN, LOC100132356, ZNF518A,
CHPF2, KLLN, PIGO, METTL21A, UBE3A, PIAS1, MT-TH, SNORD18B, SELENOT, RMDN2, EYS, PMS2P1, RBM33, SDHD, VPS50, INO80D, ARMC5, FER, NHERF1, OGA, PPARGC1B, PRP4K, ZNF484, MIR4453, RUNDC3B,
GATM, SLC16A14, BORCS8-MEF2B, ADAM10, SPPL2B, CEP164, SNORD25, YIPF4, TMEM198B, TCERG1, MESP1, ATF6B, MROH8, STAU2, ZNF490, SLC25A46, CCDC163, MCMDC2, PGAP2, PPM1K, LOC145783, RMDN3, LOC100506730, TRPM7, UBE2Q1,
ZNF480, TMEM18, LINC01003, FAR1, MIR570, NMB, PIGB, MBNL1-AS1, SLC1A5, BRWD3, MAPDA, UPK3BL1, PLEKHM3, ZBTB21, SSR4P1, POLE3, BTAF1, GORAB, ZSCAN29, TPP1, H1-10-AS1, SMC3, KLHL8, SCAMP1-AS1, TMEM50B,
PAXIP1-DT, RASD1, YIPF3, DENND4B, LINC00235, GPR160, SNHG6, NLRC5, NFATC2IP, SSR3, KANSL3, RABAC1, UIMC1, PANK1, ZNF780B, LINC01134, NPIPB11, SUPT7L, SNORA18, XBP1, XIAP, YTHDF3, ZFP62, LOC728613, ZNF700,
MYC, ZFYVE28, ZNF671, AP5M1, ZNF337, KCNAB1, SLC15A2, ATG4A, KCNAB2, POLK, NUDT7, OS9, SNORD94, LTB4R, MAT2A, FBXW7, LOC100129215, POLR3E, ZNF276, STS, KRI1, SHMT2, NOP14-AS1, ANKRD12, EBAG9,
MYBL1, ARMCX3-AS1, CHD7, AUH, LOC100506639, CYBC1, KAT5, EME2, PHF3, SNORA72, ANKRD31, IQGAP2, MRE11, YAF2, SUMF2, NXF1, MIR3620, DNAJB14, LOC256880, ZNF655, DCBLD1, NUCB2, BUD23, RNF44, HDAC9,
BMP8A, SNORD26, WARS1, DENND10, NT5C1B-RDH14, SPDYE1, NHLRC2, KDM4C, CASP8AP2, LINC01560, SEC24C, SH3BGRL2, DST, SLC35A5, SNORA8, RGS14, ZCCHC3, SLC35B3, SRP54-AS1, ANP32AP1, LEAP2, TYK2, RINT1, CLHC1, TDRD3,
SIRT4, QTRT1, NOMO3, MZF1, TMC2, STK36, UHMK1, LINC00957, MBLAC1, MCCD1, MED7, SUGP2, POC5, SLC9A6, TLR1, XPA, FBXL17, LRRC46, PLEKHJ1, INCA1, DNAAF1, EOLA2-DT, SEPTIN6, STARD4-AS1, PCMTD1,
HEXD, MIGA2, SNORA24, RHOQ, ZFAT-AS1, ZNF7, RPRD2, FAM117A, FBXW8, SMG1, PEX2, MARS2, IGFLR1, DFFB, IARS1, LOC389247, CFAP68, ORMDL2, EDEM1, ATP8B5P, SNORD62B, SCARNA17, CHID1, REL, ATRAID,
ARHGAP45, CTH, COL4A3, DELE1, MLANA, LIPA, RMND5B, FAM174A, ARHGAP4, H2AC15, ADM5, P2RX4, SIRT1, PILRA, SNORD2, ZSCAN16, TM9SF1, NEAT1, FAM219B, SDF2L1, PCNT, SLC38A9, LOC100131655, HLA-G, LOC645405,
TMEM243, CTDP1, SNORD59B, SURF4, ATXN1, SNHG29, CCDC127, RBM4B, DPH6, HLA-L, SNORD22, DNMT3B, ASIC3, SPIN2A, FNTA, CDKN2C, ACSF3, LOC283922, PAAF1, E2F3, ANKRD49, CRELD2, NHLRC4, ZBTB48, SRFBP1,
COXFA4L2, TM2D3, SERP1, HCLS1, KBTBD3, ADM2, GBA2, ZNF550, SNORD78, LOC100506753, PIERCE2, MIR4793, KANK1, GOLGB1, EMC1, SLC7A6, CHAC1, STAC3, SMC4, ADI1, ADO, ANKRD36C, PPM1B, CENPE, ZFAT,
MIR3153, THADA, ANP32E, RAD50, PARGP1, ATP6V1G1, SETD6, LY6E, NARF-IT1, ERCC6L2, ZKSCAN8P1, ZBTB24, UQCRBP1, NRSN2-AS1, DNAJC4, NDUFB11, ACRV1, NFXL1, TOB2P1, FAM186B, S100PBP, ZBTB49, MTRES1, CCDC32, FBXO48,
CLCN6, MT-ATP6, LTB4R2, LOC100506538, C1orf226, ITGAL, SKIC3, ICE1, GOSR2, AGO2, SNORA75, ALKBH8, IZUMO4, ATG2B, EXOSC10, R3HCC1L, CATSPER3, NUDT13, MCOLN1, ATRX, SLC25A28, LRRC47, LARP7, RNF135, C2CD5,
POLR2J2, PRRC1, MISO1, BFSP2, PMVK, ZNF236, MICAL1, ZNF140, BCDIN3D, IGIP, PTPN13, CYB5R4, C10orf88, GTF3C3, SNORD18A, SNORD52, CD79A, MIR1248, SSU72, GSTK1, HEXA, ARHGAP9, NIPA1, PPP1R21, ELF1,
DEDD, TRAPPC8, NOP9, NPIPB5, OCLM, TRRAP, MIA3, SNORA81, ARGLU1, TRMT5, LOC100505932, HERC1, P4HA1, PREPL, GTF2I, LOC286367, LOC285074, DDX46, CYTH1, FLRT1, STARD4, MIR4258, FAM87B, MIR1227, MAN2C1,
SIRAL2, SMA4, ZNF154, SOWAHD, WAS, TMPRSS5, ZNF789, STARD9, B3GAT3, DHRS13
